Organism: Homo sapiens
Source: Enrichr library Rare Diseases AutoRIF ARCHS4 Predictions
Set type: genes associated with a disease
Resource: https://amp.pharm.mssm.edu/geneshot/

Genes (200):
MRPL55, LSM5, RBIS, MRPS18C, TPRKB, RPL35, MDH2, UQCRFS1, ELOB, PIN4, NDUFAF4, COX5B, MRPS7, MRPS17, BANF1, TIMM8B, DGUOK, UQCRQ, TMA7, ROMO1, NDUFA6, COX4I1, MRPL15, MRPL57, STRA13,
SF3B6, PFDN2, LSM4, RPS14, NDUFA1, NDUFB11, LSM2, MRPL13, MRPL33, RPL36AL, CUTA, COMMD6, SEM1, MRPS24, NME1, COX14, NDUFS4, HIKESHI, TOMM5, POLR2I, NOP10, WDR83OS, MRPL51, MRPL22, SNRPF,
NDUFA12, NOL7, SOD1, SNRNP25, TMEM258, SEC61B, POLR2G, MRPL27, COA3, ATP5MC1, TXNDC17, MALSU1, MRPL20, DAD1, MRPL36, EEF1E1, NDUFA13, SELENOH, COX6A1, PHB1, MRPS15, CHCHD1, COPS6, PARK7, UQCRH,
RBX1, NDUFB1, NDUFA2, SNU13, LSM7, NDUFB10, ATP5PD, HINT1, POMP, COA4, SNRPE, MRPL52, ATP5MC2, UBL5, ATP5MJ, ATP5F1E, PSMB7, COX17, ATP5MG, POLR2F, NDUFS8, SRP14, SIVA1, NDUFB2, TIMM10,
PET100, TOMM6, MRPL14, NDUFA7, NDUFA11, ANAPC11, PSMB1, SERF2, METTL5, ATP5MK, NDUFB4, UQCC2, COX16, POLR2L, NDUFB8, FMC1, NHP2, COX6C, HDDC2, RPA3, GTF3C6, FKBP3, UQCR10, SNRPD2, TRMT112,
TIMM13, MGST3, SAP18, ATP5F1C, MRPL40, TOMM7, ATP5PO, RAN, PSMA2, PSMB6, COPS9, C19orf53, PSMA4, ECH1, RPL36, ATP5PF, RPL26L1, NDUFC2, SLIRP, SNRPC, SNRPG, SF3B5, ATP5MF, MT-CO2, PDCD5,
CYCS, TOMM22, NDUFC2-KCTD14, COX7C, NDUFB6, DMAC1, COX7A2, NDUFS6, NDUFA8, CNIH4, COX6B1, NDUFB3, COX7B, BOLA2, TMEM14B, NDUFAB1, SNRPD1, CACYBP, TMEM147, TMEM14C, NDUFC1, COXFA4, SSBP1, SNRPD3, PHPT1,
UQCR11, HSD17B10, ATP5IF1, MICOS10, CENPW, MRPL11, PSMA7, ATP5PB, CISD1, LSM3, NDUFV2, ARL2, RPS26, NDUFB9, NDUFAF2, COX5A, NDUFS5, HIGD2A, MRPL21, UQCC5, MIF, PSMB2, COX8A, MRPS28, EIF3K

Set: Mitochondrial complex III deficiency
